Organism: Mus musculus
Source: Gene Ontology annotations
Aspect: biological process
Evidence codes: IDA direct assay; IEA electronic annotation; ISO sequence orthology

Genes annotated directly (1):
- Nlrp6 (NLR family, pyrin domain containing 6): involved in, IDA PMID:32424362; IDA PMID:34678144; IEA; ISO

GO term: NLRP6 inflammasome complex assembly
The aggregation, arrangement and bonding together of a set of components to form a NLRP6 inflammasome complex.
Identifier: GO:0140739
Parent terms: is a canonical inflammasome complex assembly
